# pyruvate dehydrogenase (lipoamide) phosphatase complex (GO:0045253)

Organism: Homo sapiens
Source: miEAA, GO Annotations indirect mature

microRNAs (44):
- hsa-let-7b-5p
- hsa-miR-1184
- hsa-miR-1185-5p
- hsa-miR-1193
- hsa-miR-1205
- hsa-miR-124-3p
- hsa-miR-1255a
- hsa-miR-1255b-5p
- hsa-miR-1273h-3p
- hsa-miR-1321
- hsa-miR-155-5p
- hsa-miR-16-5p
- hsa-miR-17-3p
- hsa-miR-18a-3p
- hsa-miR-1909-3p
- hsa-miR-2115-5p
- hsa-miR-2278
- hsa-miR-2392
- hsa-miR-3158-5p
- hsa-miR-3166
- hsa-miR-3180-5p
- hsa-miR-335-5p
- hsa-miR-3605-5p
- hsa-miR-3679-5p
- hsa-miR-3907
- hsa-miR-4270
- hsa-miR-4418
- hsa-miR-4441
- hsa-miR-4468
- hsa-miR-4494
- hsa-miR-4739
- hsa-miR-4756-5p
- hsa-miR-4771
- hsa-miR-509-3-5p
- hsa-miR-509-5p
- hsa-miR-520a-5p
- hsa-miR-525-5p
- hsa-miR-544a
- hsa-miR-6132
- hsa-miR-6722-3p
- hsa-miR-6754-5p
- hsa-miR-6836-5p
- hsa-miR-6894-5p
- hsa-miR-7106-5p
